# Generalized neonatal hypotonia

Organism: Homo sapiens
Source: DisGeNET, all sources
Class: Finding

Score 0.1 to 0.3 (20):
ATP2B3, BPTF, KCNQ1, MTM1, MT-TT, PEX6, PEX10, PEX12, PLOD1, PSMD12, PEX2, PEX3, PEX16, FIG4, MED12, ADNP, COG4, PEX26, VAC14, TBC1D24

UMLS: C1845123
